Stress Ulcer Of Stomach
Homo sapiens, Harmonizome dataset DisGeNET Gene-Disease Associations

Link: https://www.disgenet.org/browser/0/1/0/C0400807
Set type: disease
Association: gene-disease associations curated from genetic association studies
Measurement: genetic association by data aggregation from genome-wide association and other genetic association studies

Genes (14):
- AIMP2 (aminoacyl tRNA synthetase complex interacting multifunctional protein 2)
- POLDIP2 (DNA polymerase delta interacting protein 2)
- RELA (RELA proto-oncogene, NF-kB subunit)
- RNF19A (ring finger protein 19A, RBR E3 ubiquitin protein ligase)
- WNK1 (WNK lysine deficient protein kinase 1)
- MAPK14 (mitogen-activated protein kinase 14)
- MAPK1 (mitogen-activated protein kinase 1)
- EDN1 (endothelin 1)
- TNF (tumor necrosis factor)
- GORASP1 (golgi reassembly stacking protein 1)
- AHSA1 (activator of HSP90 ATPase activity 1)
- GRAP2 (GRB2 related adaptor protein 2)
- SYT1 (synaptotagmin 1)
- CRK (CRK proto-oncogene, adaptor protein)
